8-oxo-dGDP phosphatase activity
Drosophila melanogaster, Gene Ontology annotations

Catalysis of the reaction 8-oxo-dGDP + H2O = 8-oxo-dGMP + phosphate.

Identifier: GO:0044715
Parent terms: is a nucleoside diphosphate phosphatase activity
Aspect: molecular function
Evidence codes: IBA biological aspect of ancestor; IEA electronic annotation

Genes annotated directly (2):
- CG10898 (uncharacterized protein): enables, IBA
- CG12567 (uncharacterized protein): enables, IBA; IEA
